Organism: Homo sapiens
Source: Gene Ontology annotations
Aspect: molecular function
Evidence codes: IBA biological aspect of ancestor; IDA direct assay; IEA electronic annotation; IMP mutant phenotype; TAS traceable author statement

Genes annotated directly (1):
- NNMT: enables, IDA PMID:21823666; IMP PMID:23455543; IDA PMID:8182091; TAS; 2 more

GO term: nicotinamide N-methyltransferase activity
Catalysis of the reaction: S-adenosyl-L-methionine(1+) + nicotinamide = 1-methylnicotinamide + S-adenosyl-L-homocysteine.
Identifier: GO:0008112
Parent terms: is a N-methyltransferase activity; is a S-adenosylmethionine-dependent methyltransferase activity
